multivesicular body organization
Mus musculus, Gene Ontology annotations

A process that is carried out at the cellular level which results in the assembly, arrangement of constituent parts, or disassembly of a multivesicular body. A multivesicular body is a type of late endosome in which regions of the limiting endosomal membrane invaginate to form internal vesicles; membrane proteins that enter the internal vesicles are sequestered from the cytoplasm.

Identifier: GO:0036257
Synonyms: MVB organization
Parent terms: is a endosome organization
Child terms with annotated genes: multivesicular body assembly (19)
Aspect: biological process
Evidence codes: IEA electronic annotation; ISO sequence orthology

Genes annotated directly (1):
- Rab27a (RAB27A, member RAS oncogene family): involved in, IEA; ISO

Further genes annotated to more specific terms (19):
- Chmp1a (charged multivesicular body protein 1A)
- Chmp1b (charged multivesicular body protein 1B)
- Chmp1b2 (charged multivesicular body protein 1B2)
- Chmp2a (charged multivesicular body protein 2A)
- Chmp2b (charged multivesicular body protein 2B)
- Chmp3 (charged multivesicular body protein 3)
- Chmp4b (charged multivesicular body protein 4B)
- Chmp4c (charged multivesicular body protein 4C)
- Chmp5 (charged multivesicular body protein 5)
- Chmp6 (charged multivesicular body protein 6)
- Chmp7 (charged multivesicular body protein 7)
- Rab11a (RAB11A, member RAS oncogene family)
- Snf8 (SNF8, ESCRT-II complex subunit, homolog (S. cerevisiae))
- Stam (signal transducing adaptor molecule (SH3 domain and ITAM motif) 1)
- Stam2 (signal transducing adaptor molecule (SH3 domain and ITAM motif) 2)
- Vps37b (vacuolar protein sorting 37B)
- Vps37c (vacuolar protein sorting 37C)
- Vps4a (vacuolar protein sorting 4A)
- Vps4b (vacuolar protein sorting 4B)
